Organism: Homo sapiens
Source: Enrichr library Orphanet Augmented 2021
Set type: genes associated with a disease
Resource: http://www.orphadata.org/

Genes (102):
AC092881, AFG2A, AL109923, ALG10, ANAPC10, ANKRD26, AP4E1, AQR, ASCC3, ATR, B3GALNT2, BDP1, BIRC6, BMS1P2, BMS1P4, BRCA2, CAPN7, CASP8AP2, CCNT1, CEP128, CEP57L1, ERCC4, ERCC6, ERCC6L2, ERCC8,
FANCB, FANCM, FER, G2E3, GSTCD, HEATR1, INTS2, INVS, KIAA0586, KIAA1586, KLHL11, LTN1, MFAP3, MGA, MSH3, MTBP, NAA25, NAA35, NOC3L, NPM1P26, NSFP1, OTUD6B, PALB2, PARG, PARGP1,
PIBF1, PMS1, PMS2, POFUT3, POLR3B, POMK, RAB3GAP2, RAD51B, RALGAPA1P1, RBL1, RIF1, RNGTT, RTTN, SACS, SENP1, SMARCAD1, SMG1P6, SOCS4, SRFBP1, SUV39H2, TAF1B, TAF2, TAS2R31, UBA6, UBR1,
USP37, USP45, UTP15, WDR36, WRN, ZBED6, ZCCHC4, ZFX, ZMYM1, ZNF17, ZNF221, ZNF280C, ZNF283, ZNF451, ZNF460, ZNF484, ZNF543, ZNF573, ZNF624, ZNF644, ZNF699, ZNF782, ZNF805, ZNF81, ZNF852,
ZRANB3, ZZZ3

Set: Cockayne syndrome type 3 ORPHA:90324
